# alanine transport

Organism: Homo sapiens
Source: Gene Ontology annotations
Aspect: biological process
Evidence codes: IBA biological aspect of ancestor; IDA direct assay; IEA electronic annotation; ISS sequence or structural similarity

The directed movement of alanine, 2-aminopropanoic acid, into, out of or within a cell, or between cells, by means of some agent such as a transporter or pore.

Genes annotated directly (9):
- SLC6A17 (solute carrier family 6 member 17): involved in, ISS; IBA; IEA
- SLC6A19 (solute carrier family 6 member 19): involved in, IEA
- SLC38A2 (solute carrier family 38 member 2): involved in, ISS; IEA
- SLC38A1 (solute carrier family 38 member 1): involved in, IEA
- SLC6A15 (solute carrier family 6 member 15): involved in, IEA
- SLC6A14 (solute carrier family 6 member 14): involved in, IDA (has target start location external side of plasma membrane; has target end location cytoplasmic side of plasma membrane; has input beta-alanine) PMID:19074966
- SLC36A1 (solute carrier family 36 member 1): involved in, IDA (has target start location external side of plasma membrane; has target end location cytoplasmic side of plasma membrane; has input beta-alanine) PMID:19074966
- SLC7A5 (solute carrier family 7 member 5): involved in, IDA PMID:18262359
- SLC6A6 (solute carrier family 6 member 6): involved in, IDA (has target start location external side of plasma membrane; has target end location cytoplasmic side of plasma membrane; has input beta-alanine) PMID:19074966

Further genes annotated to more specific terms (11):
SFXN1 SLC1A4 SLC36A2 SLC36A3 SLC36A4 SLC38A3 SLC38A4 SLC38A5 SLC3A2 SLC7A10 SLC7A8

Identifier: GO:0032328
Parent terms: is a neutral amino acid transport; is a carboxylic acid transport; is a nitrogen compound transport
Child terms with annotated genes: L-alanine transport (11); D-alanine transmembrane transport (1)
